Set: MP_ABNORMAL_NUCLEATED_ERYTHROCYTE_CELL_NUMBER
Species: Mus musculus
Database: MSigDB 2026.2.Mm, Mammalian Phenotype Ontology
Description: abnormal numbers of nucleated red blood cells at stages when these cells are normally replaced by mature, enucleated, red blood cells
Exact source: MP:0012397

Members (48):
- Ank1 (ankyrin 1, erythroid)
- Capns1 (calpain, small subunit 1)
- Ccbe1 (collagen and calcium binding EGF domains 1)
- Cdk5rap3 (CDK5 regulatory subunit associated protein 3)
- Chordc1 (cysteine and histidine rich domain containing 1)
- Dhfr (dihydrofolate reductase)
- Diaph3 (diaphanous related formin 3)
- Dnase2a (deoxyribonuclease II alpha)
- Dph1 (diphthamide biosynthesis 1)
- E2f4 (E2F transcription factor 4)
- Fermt3 (fermitin family member 3)
- Ifng (interferon gamma)
- Igf2r (insulin-like growth factor 2 receptor)
- Ikzf1 (IKAROS family zinc finger 1)
- Il6st (interleukin 6 signal transducer)
- Jun (Jun proto-oncogene, AP-1 transcription factor subunit)
- Kat6a (K(lysine) acetyltransferase 6A)
- Klf1 (Kruppel-like transcription factor 1 (erythroid))
- Klf2 (Kruppel-like transcription factor 2 (lung))
- Lig1 (ligase I, DNA, ATP-dependent)
- Maea (macrophage erythroblast attacher)
- Med1 (mediator complex subunit 1)
- Myb (Myb proto-oncogene, transcription factor)
- Ncor1 (nuclear receptor co-repressor 1)
- Nfe2l1 (nuclear factor, erythroid derived 2,-like 1)
- Pcgf6 (polycomb group ring finger 6)
- Pdgfrb (platelet derived growth factor receptor, beta polypeptide)
- Pklr (pyruvate kinase liver and red blood cell)
- Pknox1 (Pbx/knotted 1 homeobox)
- Plvap (plasmalemma vesicle associated protein)
- Rb1 (RB transcriptional corepressor 1)
- Runx1 (runt related transcription factor 1)
- Runx2 (runt related transcription factor 2)
- Sin3b (transcriptional regulator, SIN3B (yeast))
- Slc20a1 (solute carrier family 20, member 1)
- Slc4a1 (solute carrier family 4 (anion exchanger), member 1)
- Slc4a4 (solute carrier family 4 (anion exchanger), member 4)
- Slc7a1 (solute carrier family 7 (cationic amino acid transporter, y+ system), member 1)
- Socs3 (suppressor of cytokine signaling 3)
- Spta1 (spectrin alpha, erythrocytic 1)
- Sptb (spectrin beta, erythrocytic)
- Sting1 (stimulator of interferon response cGAMP interactor 1)
- Tmcc2 (transmembrane and coiled-coil domains 2)
- Tmod3 (tropomodulin 3)
- Ttc7 (tetratricopeptide repeat domain 7)
- Ufl1 (UFM1 specific ligase 1)
- Zfand2b (zinc finger, AN1 type domain 2B)
- Zfp36l2 (zinc finger protein 36, C3H type-like 2)
